Set: TG(22:0/18:3(9Z,12Z,15Z)/22:5(7Z,10Z,13Z,16Z,19Z))
Species: Homo sapiens
Database: Harmonizome dataset HMDB Metabolites of Enzymes
Link: http://www.hmdb.ca/metabolites/HMDB46853
Set type: metabolite
Association: protein-metabolite associations by manual literature curation
Measurement: association by literature curation

Genes (34):
PNLIPRP1, MGLL, CPT1B, APOA4, PNPLA3, LIPG, APOE, LIPE, DGAT2, APOA5, CD36, APOA1, APOC3, MOGAT3, CPT2, P4HB, DGAT1, CPT1A, APOB, PNPLA4, PLB1, PNLIP, LIPF, LIPA, SLC27A1,
MOGAT2, LIPC, PNLIPRP2, MOGAT1, CEL, CES1, LPL, MTTP, CETP
